regulation of postsynaptic neurotransmitter receptor diffusion trapping (GO:0150054)
Mus musculus, miEAA, GO Annotations indirect mature

microRNAs (17):
mmu-let-7b-5p, mmu-miR-124-3p, mmu-miR-148a-3p, mmu-miR-148b-3p, mmu-miR-149-5p, mmu-miR-152-3p, mmu-miR-17-5p, mmu-miR-181a-5p, mmu-miR-1894-5p, mmu-miR-1960, mmu-miR-223-3p, mmu-miR-26a-5p, mmu-miR-297a-5p, mmu-miR-329-3p, mmu-miR-362-3p, mmu-miR-362-5p, mmu-miR-677-5p
